Organism: Drosophila melanogaster
Source: Alliance of Genome Resources disease annotations
Evidence codes: IEA electronic annotation

Associated genes (1):
- Sply (Sphingosine-1-phosphate lyase): implicated via orthology, IEA based on SGPL1 (Hsa)

Disease: RENI syndrome
A familial nephrotic syndrome that has material basis in autosomal recessive inheritance of homozygous or compound heterozygous mutation in the sphingosine-1-phosphate lyase 1 (SGPL1) gene on chromosome 10q21.
Identifier: DOID:0080265
Synonyms: nephrotic syndrome 14; nephrotic syndrome type 14; NPHS14; sphingosine phosphate lyase insufficiency syndrome; SPLIS
Parent terms: is a autosomal recessive disease; is a familial nephrotic syndrome
